Organism: Homo sapiens
Source: ChEA3, ReMap ChIP-seq library
Content: genes near the strongest ChIP-seq peaks of the factor, merged over experiments

Putative targets (1454):
MT-TG, MT-ND3, MT-CO3, MT-TR, MT-ATP6, MT-ATP8, MT-ND4L, MT-TK, MT-CO2, MT-TD, MT-TS1, MT-ND4, MT-CO1, MT-TY, MT-TC, MT-TN, MT-TA, MT-TW, MT-ND2, MT-TM, MT-TQ, MT-TI, LINC02332, MT-ND1, MT-TL1,
MT-TH, MT-TS2, MT-TL2, MT-ND5, MT-RNR2, MT-TV, MT-RNR1, MT-TF, MT-ND6, MT-TE, MT-CYB, IL2RA, MT-TT, MT-TP, SLAMF1, TRAC, TMSB10, TRABD2A, TRAJ1, TRAJ2, RMI2, TRAJ3, TRAJ4, PTP4A2, RNVU1-32,
SOCS1, TRAJ5, TRAJ6, GPR171, HNRNPF, TRAJ7, KLF6, TM9SF1, SNORD3J, TRAJ9, TTC39C-AS1, LINC01816, INTS5, IL13, TH2LCRR, ARID5A, FLT3LG, TSSK4, BATF, NDUFV2, GANAB, CCR7, SNORD37, CHMP4A, CSKMT,
C11orf98, SNORA57, BATF3, KCNA2, IPO4, MDP1, PGS1, PCBP1-AS1, TRAJ10, UQCC3, RPL13A, IL10RA, TRAJ11, MAPKAPK3, EEF2, LINC01227, RBM17, CISH, MIR636, MFSD11, LBHD1, SRSF2, DAD1, TRAJ12, ZNF837,
SNORD32A, RPS5, LINC02068, MIR4754, RN7SL236P, SNORD33, LINC01686, IL4, SNORD34, BCL3, TRAJ13, SNORD35A, SOCS3, RNU4-25P, FASLG, NCAPH, METTL23, MIR4425, JMJD6, TRAJ14, RNA5SP145, ARPC2, DAPK3, ITPRIPL1, RNF225,
LCP2, TRAF3IP3, TUT1, TNFRSF1B, MIR7846, TBC1D17, CFLAR, MIR1205, PNKP, AKT1S1, DDIT4, SEPHS2, HIC1, TAGAP, DDIT4-AS1, LINC02560, RN7SL328P, RUNX3, HECA, ZNF584, MIR4750, UBXN1, GPBAR1, GPR68, TRAJ16,
MIR212, RPS11, MIR132, CIRBP, MIDN, B3GAT3, MIR8085, EML3, C1QTNF6, MTA2, ROM1, TP53BP2, SNORD35B, EEF1G, RNA5SP473, ARL4C, GRAP2, RGS16, ZNF497, H4C5, RN7SL174P, TNP2, ESRRA, TRAJ17, PLEKHG2,
IFNG, PRDM1, ZNF446, OVCA2, RASSF1-AS1, LINC01353, SOS1, H2BC7, DCTPP1, H2AC7, MIR4530, H2BC8, TRMT112, PRDX5, MRPL4, NEURL3, MIRLET7G, CD68, CATSPERZ, H2AC8, GPR137, SNORA48, SNORD10, SNORA67, TUSC2,
PSD, H3C4, SSTR3, MPDU1, ZFP36, PPM1M, ZNF324, PPAN-P2RY11, PPAN, CXCR6, UBALD2, TRAJ18, SNORD105, MIR150, DENND4A, STK17B, EIF4A1, RPS29, FBXL15, TTC39C, SNORD105B, RPS16, HBS1L, SUPT5H, LRR1,
BAD, DRAP1, NRL, C11orf68, RASSF1, TRAJ19, ZMYND10-AS1, P2RY11, IRF1, DCAF11, FOSL1, IL32, KCNK4, GGA3, NEDD8-MDP1, MIF4GD, GMPR2, NEDD8, MRPS7, C1orf74, REC8, ATP5F1D, BTG2-DT, GARIN3, CARINH,
BTG2, RNU6-1337P, PLCB3, RNU1-125P, PPP1R14B, ANGPTL6, RN7SL116P, CREB3L4, PCBP1, TGFBR2, SNUPN, ARMC5, SLC39A1, LINC02694, RN7SL363P, LINC00892, PARK7, TRAJ20, MMP25-AS1, CD8A, HYAL2, RAC2, TNFSF14, MIR6737, C10orf55,
JTB, ZNF487, DENND2D, ANXA2R, BHLHE40-AS1, RAPGEF1, RPL36AL, RNU6-1149P, C3orf18, ZNRD2-DT, ZNRD2, MGAT2, U2AF2, PRDM8, MIR6747, TWF2, H2AX, CD69, CRTC2, CIRBP-AS1, MALAT1, PLK3, C1orf159, SNORD96A, H4C4,
TRAJ21, FKBP2, BHLHE40, CCDC85B, LINC01348, CHMP7, XBP1, RNF157, FAM89B, UBASH3A, SARAF, RN7SL121P, ZMYND10, ZNF843, ABALON, CUEDC2, CIMAP1B, SNORD95, PITPNC1, HNRNPM, H3C6, KLHDC7B, RAB11FIP1, FIBP, LINC00847,
DYNLT4, ESYT2, IL2RB, HEIH, CCND3, RN7SL693P, MRPL53, TAF8, TYMP, MIR1282, LINC01825, ARIH2, IFITM5, CD274, GPR15, BCL2L1, ARIH2OS, BTBD19, CYB561D2, TMEM88, ZC3HAV1, EHBP1L1, PRM3, SOX15, NPRL2,
ACTN4, MIR3188, RNU6-97P, TTC31, MGAT1, ITGAL, PPP4C, LRRN4CL, RNU1-22P, JUND, CCDC142, CHI3L2, GCDH, C2CD2L, MGME1, SNX5, MED7, CBARP, LTBP3, TRAJ22, LINC01970, RN7SL288P, PTOV1-AS2, IL10, SNORD17,
LDB1, SNAPIN, KLF1, PPRC1, RNF187, ALDOA, RPS6KA5, MOGS, MIR4638, CYB5D1, SNORA80C, DGLUCY, JAML, TRIM41, NFKB2, FXYD4, AP3M2, SLC27A5, NOTCH1, ZNF324B, ZNF132, CCDC106, PIH1D1, TNFSF10, HEMK1,
ADGRE5, MAN1B1, ELL3, HMBS, MAN1B1-DT, SNRNP200, SF3B1, NALT1, COQ10B, MIR4674, MIR146B, SERF2, SH2B3, FAM174B, ALDH16A1, IFITM2, STAT1, ENTHD1, EIF3G, RACK1, RPS3, FCGRT, DNAJB12, KMT2B, RFFL,
PMF1, PMF1-BGLAP, LINC01891, HYPK, VEGFB, MIR4269, DNASE2, TNFRSF9, TREX1, RNU6-1010P, IRF9, SNORD15A, LINC01342, RNU6-1029P, DNMT1, S1PR2, ADGRG1, MAF, AAMP, ZNF764, LYST, UAP1L1, HASPIN, FITM1, PNKD,
TMEM107, VIM, TBC1D14, LINC02912, LINC01934, FAM53B-AS1, LINC00861, MIR6797, TLCD1, PRKCQ-AS1, PRKCQ, NEK8, LINC01841, TNFRSF4, CD72, LEPROTL1, IFITM1, DUSP5, SNORD4B, CD79A, SNORD42A, VIM-AS1, MIR1181, SNORD4A, MIR4666A,
RNA5SP383, ZFP36L1, TRAJ23, TXK, USP48, APOBEC3H, PGGHG, MIR4322, UQCC6, LINC00887, FAM174C, SNORD42B, SCO2, TDG, A1BG, SNORD118, GBP5, TNFSF8, CNBP, LUC7L3, PRM2, RNU7-45P, MIR6816, RANBP1, PTGER2,
TRMT2A, ZSCAN10, ZBTB32, CYTH4, BEST4, ZPLD1, RPL23A, PSME1, ANKRD44-IT1, TNFRSF10A, SNORD15B, TRAJ24, MIR4749, DNAJC4, TBL3, PCBP2-OT1, PRF1, PIK3CD, LMNA, ZNF581, AHNAK, P2RX5, TLR9, AGFG2, ICAM1,
P2RX5-TAX1BP3, SNAI3, RN7SL334P, PLGRKT, INPP4A, MATR3, SIL1, ZNF580, SENP3-EIF4A1, RNU6-797P, TMPRSS3, ARHGEF1, ANKRD44, SPAG7, RAB34, LINC01303, SAPCD2, HNRNPL, UCP3, MIR6076, H2BC26, MIR637, ISY1, FYCO1, MYNN,
H2AC25, DENND4B, PSME2, MEX3A, SENCR, PDE4A, ISY1-RAB43, RNU7-14P, CTSW, GPRIN3, MIR3652, PLAU, SIT1, TNFRSF18, YWHAQ, HSP90B1, ZNF213, SETD1A, RNF31, EMC9, MIR6864, SENP3, KDM6B, RNA5SP195, RNU6-761P,
CLEC2D, PBX4, MIR6865, TGFB1I1, LINC02205, TSTD1, RNF151, PSMD12, CBX3, PHF23, SLC25A19, PFN1, SYCE2, MIR7703, FBXL18, HYAL1, TRAJ25, MXRA7, MIR4736, ENO3, TRPT1, PTOV1-AS1, OXNAD1, VAMP2, OSM,
NOXO1, GFER, HNRNPA2B1, ACTRT3, EFEMP2, LINC01004, SNORA78, UCP2, COX6A2, DPH3, KMT2E, SNHG9, WBP1, KMT2E-AS1, C12orf57, RPS2, HNRNPAB, RAB13, RNU6-752P, MIR3615, MVD, SNAI3-AS1, PCK2, NUDT22, H1-3,
NHERF1, BCL6, RNU7-183P, MIR5695, MIR4494, RNF227, CNPY4, RNU7-1, SERINC4, GABARAP, IER5, TAF6, TRAJ26, SLC7A6, PIK3CD-AS1, ABHD4, ATRIP, OST4, RPLP2, PIDD1, PTOV1, ZNF213-AS1, YWHAG, DVL2, ITK,
MBNL1-AS1, HAVCR2, IMMT, CHIT1, TMEM139, MIR3128, ZNF672, CDC37, LINC00880, TGFBR1, SNORA3A, ZNF205, RPL27A, TINF2, CD40LG, PPP1R3F, MGAT4A, SMAD3, SAMSN1-AS1, IL4R, NQO2, LINC01011, SLC25A44, SNORA3B, PTPN6,
MTHFS, ARRDC1, SNORA52, RPS19, STIM2, HOOK2, WDR37, AP4M1, BCKDK, MCM7, IDI1, SNORA64, RNF125, MAILR, TMEM115, RGS9BP, CBFB, TULP3, C17orf75, MUS81, VASP, MIR632, ZNF207, BORCS6, AMZ2,
SYNGR3, FOXM1, CFL1, CCNL1, PER1, RN7SL470P, ZNF747, PNPLA6, ZNF688, MIR7850, SLFN14, SLFN12L, RHOH, FANCG, EHD1, PPP1R35, FBXL12, TNFSF13, SNHG30, E4F1, UBL5, RTN2, ANKRD27, PRDX2, IL19,
OCEL1, ALOX5AP, MKNK2, MIR4779, SNORA10, F11R, RNA5SP290, DPAGT1, JUNB, MYL12B, RNU6-1262P, TBX6, THAP9, POLI, VAMP1, MIR6855, LINC01366, RN7SL1, RIPOR2, VKORC1, PTK6, MRPL35, CCDC107, CTLA4, CD44,
SNORD38A, GLYCTK, RN7SL543P, LINC02416, RPS6KB2, ST20, ELP5, ST20-MTHFS, SHFL, CEP70, GLRX5, A1BG-AS1, THAP9-AS1, MBLAC1, TLCD3B, PPM1N, SCARNA13, FAAP20, DUSP10, PRM1, MIR4437, ST20-AS1, KLRK1, RNU7-77P, RHNO1,
N4BP1, CCNL2, INO80B-WBP1, SEC31A, SNORD46, NCK2, INO80B, MAZ, ICAM2, MMP25, EMILIN1, ATN1, LMNB1-DT, PPP1CA, CTDNEP1, HAPSTR1, PRKCB, SNORD55, LMNB1, GZMA, TM7SF2, ANKRD13D, PROCA1, LPAR2, MYB,
TERC, ZNHIT2, AMBRA1, PGP, LRRC8C, GPR55, TPX2, LRRC8C-DT, CLDND1, FOXP3, ILF2, PRRT2, ERCC1, SUPT4H1, WDR82, MIR106B, TK2, CKLF, RPS8, CKLF-CMTM1, PAG1, MED29, MIR93, NFKBIA, MIR25,
SCYL1, RN7SL820P, VPS11, ARRDC1-AS1, RNASEH2A, VCP, PAF1, EHMT1, MIR192, SDF4, FAIM, SELPLG, GSTK1, RNU6-535P, MIR194-2, SNORA74A, PCNX1, EIF2B4, MIR5188, MIR142, ZNF771, SNX17, TRAJ27, SNHG10, CARNS1,
NLRP6, B3GALT6, CIITA, RNF19B, CYBC1, IER2, STX10, UBC, PPP1R16B, HNRNPU, NARF, MIR6090, AGBL5-IT1, DPH1, ICOS, PRR14, CASTOR1, RNU5E-6P, CALM1, S1PR4, NR4A2, TMED4, COPS6, F2R, MIR661,
PNPLA2, NDUFB10, P4HB, CHSY1, RN7SL416P, RALGDS, PRSS53, MIR324, ARHGAP18, PAGR1, SLC25A11, SNORA74D, HERPUD1, RN7SL734P, CAMK4, ZNF683, MIR5684, NOLC1, IQCN, MCOLN1, SCARNA17, USF1, DNAAF2, RN7SL657P, SNHG22,
TRAJ28, ACAA2, PIK3R1, DUSP2, GPBP1, ZNF217, ENTPD2, TXNIP, NR2F6, SNORD7, GNG3, MYPOP, MIR194-2HG, ARF6, RNF167, CREM, RN7SL2, APEX1, RNU6-487P, CASP3, RN7SL473P, OSGEP, ANKRD40, VPS28, CSNK1D,
RNY4P6, HHLA2, MYL12A, PRIMPOL, TTC38, CCDC6, PYGM, SYCE3, PIN1, SERPINB6, POLDIP2, RPL35, BRICD5, VMA12, CD28, SLC3A2, CCDC51, KAT8, ARPC5L, SNHG1, RPS27, SNHG4, CYFIP2, MRPL20, TMA7,
ENO2, ZBTB45, CCDC97, LBX2-AS1, IFNAR2, SNORD25, DLG4, CPSF1, RN7SL709P, SRA1, BACH2, ORAI3, AP4B1, DCLRE1B, ARHGAP26-IT1, ORAI2, PCBP2, BSCL2, SNORD26, RN7SL600P, CYBA, MIR4785, PIM2, CD180, CDK16,
COASY, MOB1A, ARRB2, PIM1, SNORD27, TRIM52, ZNF789, SLC25A20, SCARNA21, TOB2, GPR183, TRIM7, USE1, SNORD28, TRIM52-AS1, DNASE1L2, LBX2, MTHFD2, FARSA-AS1, GTF3C2, KCNAB3, SF1, GRB7, PIGO, H4C6,
PISD, STAMBPL1, PPDPF, CYTH1, ZNF646, CZIB, NAA38, CHD3, NAPSA, ZNF668, EIF4EBP3, RN7SL525P, RNA5SP248, MIR3064, TMEM39A, POGLUT1, SLC5A2, H2BC6, SNX33, MIR5047, TRIM28, ECSIT, MORN3, SNORD30, RPL3L,
MVP, NAE1, ZNF3, SLC39A4, ISG20, DPP7, CCND2, ZNF689, TRDMT1, PKDREJ, MIR548O, WDR38, PIP4P1, NSMCE1, ACADVL, FBXW8, LRRN3, SNORD22, MIR589, AP2B1, MBNL1, PDCD4, HYAL3, NAA80, TSPOAP1,
MLX, PDCD4-AS1, MEIG1, TMEM131L, GRK2, MRPL49, NFKBIZ, ARSG, ARK2N, SZRD1, ZNF692, GPR82, FBXO42, WDFY1, IFITM3, SNORD63, R3HDM4, ATP5F1E, FAU, DCUN1D3, MINCR, ERI2, MIR4723, JSRP1, PEX12,
RN7SL692P, OAZ1, LRIG2, FARSA, PLB1, RNU6-959P, HIF1A, HNRNPUL2, UBA3, HNRNPUL2-BSCL2, RPL27, MIR6893, MIR1537, HEXIM2, FBRS, CLEC16A, S100PBP, CNTROB, KISS1R, SNORD63B, IMP3, NPDC1, NUDT19, TBC1D10C, TRAPPC1,
ZNF653, ATP5MF, TMEM230, RNF166, SNORD59A, SNAP47-AS1, ZNF513, PHLDA1, ATP5MF-PTCD1, TTC9C, PIAS4, PTCD1, LYRM1, CTU2, PIGV, ARL6IP5, DHX30, RNU7-61P, RPS6KB2-AS1, HIF1A-AS1, NINJ2, SNORA77B, CD247, TOR1A, HSD17B1,
DDX56, MIR6750, PACS2, OGDH, MORC3, MIR5190, ATP5F1B, TRAJ29, MAP3K12, CALR, YARS1, MT1X, MIR4673, PPOX, MFHAS1, PAN2, RN7SL833P, SMCHD1, RN7SL794P, TMOD4, IL23A, MED11, LYSMD1, TBC1D2B, YIF1A,
TONSL-AS1, ZCWPW1, MSL2, MIR6513, RN7SL649P, HSD3B7, PRELID3B, CCND2-AS1, SH2D7, STT3B, FURIN, ZMYND19, ZNF394, PRKAR1A, CD248, RN7SL756P, SAP25, ADAMTSL4-AS1, CAMTA2, TARBP2, AGBL5-AS1, RPLP0, IQGAP1, PXN-AS1, MEPCE,
SH2D3A, QRICH1, VAV1, NARS1, RNU6-1005P, KHK, MYL6B, MIR6515, TMEM151A, RNU6-682P, C10orf95-AS1, DYNC2I1, ERI1, RNU6-196P, FBXO24, DENND6B, DCLRE1C, SLC25A22, TRAF2, SMARCA2, NEMP1, IL7R, C21orf91-OT1, STK4, STK4-DT,
PLA2G15, TRA2A, MIR155HG, FLI1, EIF1, INE1, SPATA13-AS1, SMARCD2, RAD23A, SH3BP5L, VPS54, GGPS1, ITGB7, GIT2, MIIP, ELOVL5, POLD1, KDM7A-DT, ZBED2, USP3, PCYT1A, LMBR1, RUNDC1, GCLM, LNPEP,
MIR3124, ZNF768, PTGES3L-AARSD1, CCDC9, GPR18, RNU4-60P, DAZAP1, RN7SL569P, EYA3, KDM7A, C21orf91, RNU6-454P, YPEL3, PTGES3L, ANKRD13A, PSMD8, RNY4P37, PCGF1, IL1R1, NAB2, IGFLR1, LRCH4, CHTOP, HSPA9, DDB2,
CEP95, BACC1, NLRC5, NCALD, NEURL4, MIR195, CASP2, ACTB, EZH2, NEAT1, GZMK, IRF2BP1, RNU6-340P, CENPB, CDC25B, ZNF778, ZNF696, MIR497, CCDC57, RWDD2B, ZNF784, CCDC88B, ESYT1, KBTBD4, ZC3H10,
COTL1, CCSER2, GCN1, USP20, TYK2, MR1, ARID4B, PDP2, SKI, LINC02901, PRRC2B, CD7, ADO, SEPTIN1, USP21, RNU5E-10P, ARID3A, ZKSCAN5, RNU6-970P, MIR155, RNY4P36, TNFRSF8, RNASEL, ADAR, MRPL40,
LINC00092, CRACR2B, MIR6749, MIR6849, RINL, PANO1, MIR4738, ARNT, SH3BP5, TMEM234, EIF3I, CASP8, MIR497HG, SARM1, POLG2, MIR5680, UNK, MIR1234, ZBTB17, PCNA, C10orf95, ZNF267, TRAJ30, ZNF490, EMC6,
RGS14, BTBD2, CDS2, ACAP1, SAMHD1, ZNF785, TAX1BP3, CHERP, C9orf78, PTPRCAP, PSTPIP2, GNA15, IL23R, SNHG11, MAPK8, ARHGDIA, STOML2, ITGAE, FBXO32, ABCB6, GSK3A, STAT4, SLC7A6OS, RGS1, PNP,
PRMT7, AP5Z1, TLNRD1, OTUD5, MRPL44, ZNF517, TYW5, MIR6807, CAMSAP1, NPAT, MIR6831, BECN1, GART, CCIN, RCN3, MAN2B1, ATM, WDR83, ZNF687, CD38, CUL9, ETF1, RITA1, RNF213, POLR2G,
MIR6819, MAIP1, DDX54, CA6, NANOS2, RNASEK-C17orf49, UBA52, PELP1, GAMT, AKIRIN2, SCARNA2, MIR6729, SEBOX, ZNF263, RNU6-189P, IFRD2, KXD1, IFIT3, TRAF4, SEC11A, TSLIG3C, TMSB4X, LINC00921, TONSL, ANTKMT,
ADORA3, SPRED3, KIF22, RNASEK, IL12RB2, ZNF652, SON, INAVA, CNPPD1, MAF1, FUT7, GGN, CELF1, ALOX12-AS1, FGFBP3, REEP5, NTMT1, PTPMT1, RPL41, CDK6, MRPS15, BCL6B, NDUFS3, ORAI1, MYL6,
RNU1-58P, SNORA71E, MIR4632, RN7SKP249, CD164, ESM1, TEX48, SPACDR, SLC35A4, GPX1, DEXI, MIR6501, TSPOAP1-AS1, WDR59, MCL1, EPN1, MIR623, PSME3, MIR6883, HYOU1, AURKB, NCAPH2, DDX5, PHYKPL, LTN1,
TNFAIP1, ZNRF1, H3-3B, ADAT1

Transcription factor: STAT5B (signal transducer and activator of transcription 5B)
